Organism: Homo sapiens
Source: Enrichr library Rare Diseases AutoRIF ARCHS4 Predictions
Set type: genes associated with a disease
Resource: https://amp.pharm.mssm.edu/geneshot/

Genes (200):
CACUL1, PAQR6, PNPO, CAPZA1, PLEKHB1, UBE4A, CDK18, QPCT, TSPYL1, SEPTIN4, RAPGEF5, ADAM10, SEC14L5, DAAM2, CBX6, RPL31P58, REEP3, LIMCH1, SLC48A1, SLF2, MAP6D1, KCNMB2, PRXL2C, CEP350, SAMD8,
MOG, CERCAM, FNIP1, ADNP, VPS13C, PLP1, S100B, POGZ, LARP1, RP11-611O2.3, PRR18, KCNK16, CSNK1A1, FXYD2, MIER1, INS, SECISBP2L, TJP1, MYRF, FUBP1, IGIP, CPE, FGF1, TMEM263, EAF1,
SCG5, THAP5, LAMP2, QDPR, SORT1, ZDHHC2, GPRC5B, FMNL2, GLS, SCGB2A1, GPR37, PEMT, BACE1, RP11-385J1.3, ETNK1, FAM76A, WDFY3, PRELID3B, RGS4, LGI3, SCG3, TM4SF4, TTR, MYCBP2, SSR1,
RIN2, TENT5A, UNC80, CARMIL1, RASGRF1, PLEKHH1, PHKG1, SLCO1A2, INO80D, CFC1, PALS2, PDZD8, WSB2, SLC30A8, ELL2, PCSK2, RAB22A, CNDP1, NUDT19, ARFGEF3, ZFX, CARNS1, EXOSC6, STXBP5, DYNLT3,
TRA2A, ABCC8, TXLNA, USP22, SHTN1, MTURN, TULP4, GCG, LPGAT1, ANAPC1, APLP1, CNP, EPS15, SRPRB, DLG1, DNAJC3, REV3L, MOBP, PPP1CB, TMEM151A, OPALIN, TLK1, TMEM235, TMED4, AEBP2,
WNK1, LMTK2, R3HDM2, TPPP, LCLAT1, BTBD3, SAMD12, SMARCA2, NAA20, SCGN, PFKFB2, MOB1B, CYSTM1, MAST3, PEX5L, RAB3B, CADPS, GOLIM4, CDS2, TTYH2, MDM4, TSC1, SEC22B, DIP2B, AK5,
ARHGAP1, LSM12, CPNE8, CHGB, TIAL1, CLDND1, PRKCE, SYNJ2, UCN3, SLAIN1, ANKRD40, HAPLN2, RRAGD, SLC39A9, DBNDD2, ERMN, BROX, RFX6, CNTNAP4, STRN3, CTBP1, PPP6R3, EYA3, UGT8, SNX18P26,
FAP, MAG, YWHAE, CDC42SE2, CDC42BPA, DNAJC16, GCNT4, ERO1B, G6PC2, TMEM144, TMEM33, ENPP2, DST, PTPRN, NEUROD1, TOR1AIP2, SAR1A, LARP4B, EDIL3, NECAB1, PDS5B, NKX2-2, SSR4, ABCA2, SAR1B

Gene set: Cerebral sarcoma
